RAX2 (retina and anterior neural fold homeobox 2)
Homo sapiens, ChEA3 tissue library, prostate

Content: genes co-expressed with the factor in samples of this tissue

Co-expressed genes (300):
RPL23AP21, RP11-175B9.3, PRR27, RP11-597G23.1, RP11-531F16.3, C1orf56, AQP10, TMPRSS11BNL, INSRR, DNAJB7, PADI6, CH17-270A2.2, SH2D2A, LENEP, KRT8P45, AC243756.1, ENPP6, RP11-346I3.2, SNHG28, VN1R2, AC005086.1, FCER1A, FCRL1, SIGLEC16, PINLYP,
HTR3B, FCRL6, ODCP, NTRK1, CFAP45, LGALS14, CD1D, FCRL3, GAPDHP32, AIM2, TIPE2, UBQLN4P1, CTBP2P8, SLAMF8, RP11-428G5.7, HAPLN2, GAD2, LRRC71, AL049794.1, RP11-540D14.8, ATP1B4, S100A3, VSIG8, AC004076.7, CD1C,
ETV3L, FCGR1A, CDC42SE1, RPL7AP15, TRIM46, UBE2D3P3, C2orf80, RP4-620F22.3, UTS2, SLC27A3, DCST1, AL138479.3, S100A5, ANKRD55, RP11-101O6.2, RP11-569G9.7, FABP2, UBE2L5, SLIRP-OT1, PADI4, HSPD1P6, LINGO4, TNFRSF1B, HSD3BP4, THEM5,
CA14, FGR, C2CD4D, SPACA7, RPL12P14, TERB2, RP11-460G11.2, PFN1P8, AL365181.1, RPS3AP12, MAP2K4P1, RP11-175P13.3, TMCO2, RBP2, CSF3R, RP11-1E1.2, RP11-299J3.6, RP11-603J24.7, HNRNPKP5, SMAP2, MINDY1, RP11-483G21.3, THEMIS2, PTAFR, FCRL2,
IMPG2, RXFP4, CTSS, INKA2, RP11-362F19.2, RPL21P135, CLLU1, RP11-190A12.7, ANXA9, RP11-235D19.2, RP11-382D8.5, ALDH8A1, MTX1LP, RP11-543B16.1, NR1I2, RBMXP4, HORMAD1, RP11-216N14.5, CTC-539A10.7, GAPDHP72, RP11-420C9.1, GDPD2, MNDA, SNTN, FCGR1CP,
GRM6, GARIN2, RP11-379F4.1, RPS13P2, S100A9, S100A4, RP11-558F24.2, RP3-469D22.1, KRT18P59, ABC13-48559800H2.1, RP11-403I13.10, TCL1A, CTD-2547L16.3, RP11-347J14.4, RP11-115L11.1, CXXC1P1, CTD-2325A15.3, RP11-40B20.1, DNAH12, RP11-413E1.2, RP5-1065J22.2, RP4-604A21.1, RP11-272L13.2, CD53, RP4-728D4.3,
BLACE, OPRM1, RP11-430G17.1, LAX1, HSPE1P25, TDRD10, SCN1A, RP5-892F13.2, ZBTB12BP, TTC24, CD1B, OR10J2P, RAD1P2, ZDHHC18, ALPL, CYCSP51, AKR1B10P2, MT2P1, MGARP, RP11-666A1.7, RP1-228H13.2, RP5-908D6.1, MPTX1, CHIAP1, HMGN1P5,
SLAMF6, RP5-1118D24.2, APOC1P1, CD1A, DPPA2, RP5-1053E7.3, RP11-404O13.4, NRBF2P3, SCNM1, RP11-451O13.1, PRAMEF1, YTHDF2P1, BNIPL, PSMD8P1, TMEM221, COX6CP13, CIMIP5, RP11-1365D11.1, RP4-717I23.2, ATP5MC1P3, TSACC, COL6A4P2, PYHIN1, S100A7A, MSANTD1,
DBIL5P2, RP11-82K18.2, FOXI3, MRPL53P1, CELF3, ZIM3, IGHVII-28-2, KRT17P5, XXBAC-BPG111L9.8, S100A8, PPP1R8P1, KRT18P34, UROC1, FCGR1BP, RP11-272L13.4, PADI2, CD160, TMPRSS11B, SHE, HCN3, LAPTM5, RP11-460I13.6, RP11-363H12.1, RP11-462B18.1, AC241377.1,
RP11-397E7.4, LYSMD1, GAPDHP33, LEKR1, PEAR1, AC242988.1, AGO4, RPSAP70, PRDM9, KRT17P7, DPYD, NDE1P2, LLNLF-173C4.2, CD52, SEC63P1, RPL39P6, RPL26P9, RP3-477M7.5, CYP7A1, SLC10A4, TUBBP10, AL365202.1, CHST13, RP11-434H6.2, NADK,
VHLL, RP11-759F5.1, RP5-849H19.2, MYBPC3, TMPRSS12, SLC2A14, ST8SIA6, NAP1L4P1, XKR8, RP11-1348G14.1, UQCRBP3, TBX19, AL360294.1, SV2C, APLF, KIF19, PRSS42P, C1orf162, TNFSF11, PBXIP1, PTPN22, VRTN, C1orf54, FTH1P22, TEX35,
CLCA3P, RP11-334A14.2, XCR1, MEI1, AC009977.1, CDK4P1, CFAP90, RP11-335G20.7, LRRC10, B3GALT1, LCK, SDHDP6, RP11-108M9.5, RP11-44F14.1, KCNAB2, CIMAP2, EFHB, WNT9B, RPS3AP6, PRDM14, GFAP, RP11-216N14.7, SLC9B1, MIOX, POU5F1P4
